Organism: Caenorhabditis elegans
Source: WormBase phenotype annotations

Genes whose perturbation gives this phenotype (30):
- dyf-2 (WD repeat-containing protein dyf-2): (allele) WBPaper00065560
- cnb-1 (EF-hand domain-containing protein;Protein phosphatase 2B regulatory subunit cnb-1): (allele) WBPaper00049950
- kcnl-2 (Calmodulin-binding domain-containing protein): (RNAi) WBPaper00064375
- sid-1 (Systemic RNA interference defective protein 1): (allele) WBPaper00065560
- rer-1 (Protein RER1 homolog): (RNAi) WBPaper00064375
- sid-2 (Systemic RNA interference defective protein 2): (allele) WBPaper00065560
- erd-2.2 (ER lumen protein-retaining receptor erd-2.2): (RNAi) WBPaper00064375
- F07C6.4 (Cytohesin Ubiquitin Protein Inducing domain-containing protein;FERM domain-containing protein): (RNAi) WBPaper00064375
- mig-38 (Abnormal cell migration protein 38): (RNAi) WBPaper00064375
- F58E10.8: (allele) WBPaper00045008
- mec-4 (Degenerin mec-4): (allele) WBPaper00064228
- unc-94 (Tropomodulin): (RNAi) WBPaper00064375
- pqe-1 (Putative RNA exonuclease pqe-1): (allele) WBPaper00005585
- mev-1 (Succinate dehydrogenase cytochrome b560 subunit, mitochondrial): (RNAi) WBPaper00044687
- manf-1 (Mesencephalic astrocyte-derived neurotrophic factor homolog): (allele) WBPaper00055101
- tax-6 (Serine/threonine-protein phosphatase 2B catalytic subunit): (allele) WBPaper00049950
- droe-4 (dietary restriction over expressed): (allele) WBPaper00045008
- hrg-7 (Aspartic protease 10): (allele) WBPaper00065560
- gas-1 (putative NADH dehydrogenase): (RNAi) WBPaper00044687
- sek-3 (mitogen-activated protein kinase kinase): (RNAi) WBPaper00064375
- nab-1 (Neurabin-1): (RNAi) WBPaper00064375
- end-1 (GATA-type domain-containing protein): (allele) WBPaper00045008
- apb-3 (AP-3 complex subunit beta): (allele) WBPaper00040756; (RNAi) WBPaper00040756
- nuo-1 (NADH dehydrogenase): (RNAi) WBPaper00044687
- vps-41 (Vacuolar protein sorting-associated protein 41 homolog): (RNAi) WBPaper00040756; (RNAi) WBPaper00064375
- vps-39 (CNH domain-containing protein;Vacuolar protein sorting-associated protein 39 homolog): (RNAi) WBPaper00040756
- F46H5.3 (putative arginine kinase F46H5.3): (RNAi) WBPaper00064375
- mkk-4 (MAP kinase kinase mkk-4): (allele) WBPaper00046098
- hrde-1 (Argonaute protein hrde-1): (allele) WBPaper00065560
- ric-7 (CRAL-TRIO domain-containing protein;DUF1336 domain-containing protein;uncharacterized protein): (allele) WBPaper00045008

Phenotype: neuron degeneration enhanced
Neurons undergo a dramatic decrease in cell volume, collapse of the vacuoles and processes, and complete disintegration of the plasma membrane and most organelles at a faster rate or greater extent than those under conditions that elicit this response in control animals.
Identifier: WBPhenotype:0002380
Parent terms: is a neuron degeneration variant
